EOMES (eomesodermin)
Homo sapiens, ChEA3 tissue library, brain

Content: genes co-expressed with the factor in samples of this tissue

Co-expressed genes (300):
STAT5A, MTND1P32, DORIP1, C2orf92, RP11-19G24.2, GNPDA2, OR52N3P, MYO3A, LBX2, RP11-281H11.2, LHX2, AC013268.3, CCDC150, NEUROD1, PNPLA5, NKTR, EBF2, ELK4, MCOLN3, RBM44, SLC5A1, BCL11A, CYSRT1, TEX38, SMAD9,
PHLDA1, NPFF, CTD-2266L18.1, ST18, AL138479.3, SOX11, TCF4, ZNF548, TAX1BP1, DNTTIP2, GLB1L3, ZNF277, RP11-462B18.1, NFIA, FCRL5, ANKRD20A11P, FOXG1, SPTLC3, UBE2Q2P1, INSM2, CSF3R, NLRP11, ANXA13, TBR1, RP11-151H2.1,
TPRXL, NUPR2, NEUROG2, PRDX3P1, CYCSP55, NFIB, BCL11B, BSND, ANKUB1, HERC5, TTBK2, CFP, TAF12, PGAP1, NEUROD6, OR7E126P, DISP3, TMEM131, PTPN6, SULT2A1, OR8B5P, TNNI1, SLFN12L, ZNF493, PDE7A,
KAT6B, SECISBP2, RP11-528A10.2, KLF8, OTUD6A, RPL3L, OLA1P3, FASTKD1, PTBP2, LDHC, CTC-463N11.1, CELF2, DTD2, ALPK1, RP1-223D17.1, SCART1, EMX2, TUBGCP5, CBFA2T2, CPLX4, LHX9, FEZF2, AKNAD1, DMRTA2, RP11-2J18.1,
C2orf15, TPTE2P2, CPN2, RPL12P24, GPR137C, SPP2, SLCO5A1, IGSF9, KCNK6, PHIP, PATE2, CCDC169, LAMP3, CBLB, ZFPM2, SMAP1, NSUN6, RSL24D1, ZNF286B, SMIM22, UBE2Q2P2, AGO1, SYNE2, AACSP1, TFAP2C,
NEURL3, SKP2, C4BPB, PMCHL2, AC145141.1, LINC02898, PUM2, OR4A14P, RP11-409K15.1, NECTIN4, TCAM1P, COLEC11, LAT, EMX1, KLRG1, ACTR3C, NHLH2, SPICE1, ZNF723, ZFAND6, EPN3, RP11-455G16.1, MPPED2, MCOLN2, EVI2A,
TBC1D24, ELAPOR2, ETNK1, DDX18P1, ANXA8, ANKEF1, NIBAN3, POTEC, ACBD3, GCSAML, CHD7, RP11-231P20.5, CALB2, VWA5B1, TCP10L3, A1CF, ARRDC3, IVNS1ABP, LRP8, SERPINA10, AC159540.14, PDE6A, NDST4, TMEM150B, OPRM1,
FCN1, RP11-454F8.2, RP11-52B19.1, DOK5, ASB4, GPRASP3P1, AMPD1, RGR, EYA2, ENPP7P12, LILRA6, ZNF506, PTPRVP, RMDN1, TRIM66, ZNF334, RP11-646I6.3, UGT2A1, TFR2, CARD6, CBLIF, MARCKSL1P2, FUT2BP, GGT6, TMPRSS4,
STMN1, FOXN4, FSD1L, WHAMMP3, TPH2, CEP85L, XXBAC-BPG111L9.8, ANKRD20A9P, IYD, ZFP64, OR1J1, TCAF2, SKIL, RP11-749H20.3, H3-3B, CELA2A, WIPF3, NLRC5, STAG1, KNL1, MANSC1, TOGARAM2, MUC20, GADL1, DENND2C,
CWF19L2, POU2AF1, APOL4, FBXO15, LHFPL5, LCOR, TCF23, RPL35AP31, ZNF486, RP11-456P18.2, KCNH7, CREB5, LYPD5, MOCOS, KCNE4, ADIPOQ, MAP1B, CCSER1, TOB1, INSR, TFG, NBPF8, KMT2E, VEZT, NBEAP1,
RP11-467J12.4, SRPK3, PABPC1P11, ODR4, CCAR1, HEY1, C3orf86P, DBIL5P2, WDR26, TRA2A, PRAMEF19, ADGRD2, KLRD1, CYP4F29P, REXO1L1P, XKR9, ITGA2B, KCNH8, TECRL, POLR3A, RPL9P32, ACRBP, PLA2G10, MTCO1P25, ZBTB44,
GSTT4, HNRNPH1, LRRC36, DHX29, TERB2, HAMP, TMEM156, CATIP, RNF113B, GSTO2, RPEP4, RBPJ, ZNF532, ZNF674, FAM110D, HNRNPDL, CDON, MUC21, ARL15, EEF1A1P27, TMPRSS11B, ELAVL4, POLI, EIF4EP1, ZNF471
